Organism: Gallus gallus
Source: Gene Ontology annotations
Aspect: biological process
Evidence codes: IBA biological aspect of ancestor; IEA electronic annotation

Genes annotated directly (3):
- ADCY6 (adenylate cyclase 6): involved in, IEA
- GNAL (G protein subunit alpha L): involved in, IBA
- A0A8V0Y409: involved in, IEA

GO term: adenylate cyclase-activating dopamine receptor signaling pathway
An adenylate cyclase-activating G protein-coupled receptor signaling pathway initiated by dopamine binding to its receptor, and ending with the regulation of a downstream cellular process.
Identifier: GO:0007191
Synonyms: dopamine receptor, adenylate cyclase activating pathway; dopamine receptor, adenylyl cyclase activating pathway
Parent terms: is a adenylate cyclase-activating G protein-coupled receptor signaling pathway; is a G protein-coupled dopamine receptor signaling pathway
